# abnormal respiratory mucosa goblet cell morphology

Organism: Mus musculus (genes given as human orthologs)
Source: Harmonizome dataset MPO Gene-Phenotype Associations
Set type: phenotype
Association: gene-phenotype associations from phenotyping studies of knockout mice
Measurement: association by various assays depending on phenotype

any structural anomaly of the cells of the respiratory epithelial lining that produce and secrete mucins (Mammalian Phenotype Ontology, MP_0002281)

Genes (14):
C3AR1, CFTR, CISH, CLCA1, CXCR2, FOXP3, FPR2, HOXA5, IL33, IL4R, RELB, SERPINB4, SPDEF, TACR1

Link: http://www.informatics.jax.org/searches/Phat.cgi?id=MP:0002281
